Organism: Danio rerio
Source: Gene Ontology annotations
Aspect: biological process
Evidence codes: IBA biological aspect of ancestor

Genes annotated directly (2):
- wnk3 (WNK lysine deficient protein kinase 3): involved in, IBA
- wnk4a (WNK lysine deficient protein kinase 4a): involved in, IBA

GO term: positive regulation of potassium ion import across plasma membrane
Any process that activates or increases the frequency, rate or extent of potassium ion import across the plasma membrane.
Identifier: GO:1903288
Synonyms: positive regulation of potassium import; positive regulation of potassium ion uptake; up regulation of potassium import; up regulation of potassium ion import; up regulation of potassium ion uptake; up-regulation of potassium import
Parent terms: is a positive regulation of potassium ion transmembrane transport; is a regulation of potassium ion import
Regulates: positively regulates potassium ion import across plasma membrane
